Organism: Homo sapiens
Source: SynGO

Annotated genes (4):
- STX12 (syntaxin 12): PMID 17004320 (intacttissue, nonneuron, generic, optical, generic, overexpression)
- STX6 (syntaxin 6): PMID 17004320 (intacttissue, nonneuron, generic, optical, generic, overexpression)
- VAMP4 (vesicle associated membrane protein 4): PMID 17004320 (intacttissue, nonneuron, optical, overexpression); PMID 26607000 (cultneuron, em, wffluo, optical, wb, generic, knockout, rnai, antibody); PMID 17004320 (intacttissue, nonneuron, generic, optical, generic, overexpression)
- VTI1A (vesicle transport through interaction with t-SNAREs 1A): PMID 17004320 (intacttissue, nonneuron, generic, optical, generic, overexpression)

Synaptic term: synaptic vesicle to endosome fusion
GO term: GO:0016189
